# hereditary spherocytosis type 3

Organism: Mus musculus
Source: Alliance of Genome Resources disease annotations
Evidence codes: IEA electronic annotation; TAS traceable author statement

A hereditary spherocytosis that has material basis in an autosomal dominant mutation of the SPTA1 gene on chromosome 1q23.1.

Associated genes (1):
- Spta1 (spectrin alpha, erythrocytic 1): implicated, TAS (Spta1<ihj>) PMID:20056793; TAS (Spta1<sph>) PMID:14451913; TAS (Spta1<sph-ha>); 3 more | implicated via orthology, IEA based on SPTA1 (Hsa)

Identifier: DOID:0110918
Synonyms: hereditary spherocytosis 3; HS3; SPH3; spherocytosis type 3; spherocytosis type 3, autosomal recessive
Parent terms: is a autosomal recessive disease; is a hereditary spherocytosis
